# nej (nejire) (part 1 of 2)

Organism: Drosophila melanogaster
Source: GTRD 18.06
Method: at least one ChIP-seq meta-cluster of the factor in the promoter, -1000 to +100 bp from the transcription start site

Bound genes (6654):
128up 14-3-3epsilon 14-3-3zeta 4E-T 5PtaseI a a10 a6 Aasdh Aatf ab Abca3 ABCB7 Abcd1 abd-A Abd-B Abi Abl Abp1 abs Ac76E Acadvl Acat1 Acat2 Acbp1
Acbp2 ACC AcCoAS Ace Achl Ack-like Acn ACOX1 Acox3 Acox57D-p Acp26Ab acs Acsl Acsx2 Act5C Actbeta Actn Actn3 ACXD Acyp2 Ada Ada2a Ada3 Adar Adat1
Adck1 Adck5 ADD1 Adf1 Adgf-A Adgf-A2 AdipoR Adk2 Adk3 adp Adsl Adss Aduk Aef1 Afg3l2 aft AGBE ago AGO1 AGO3 Agpat1 Agpat2 Agpat3 Agpat4 Agps
agt Ahcy AhcyL2 AIMP1 AIMP2 AIMP3 Ak2 Ak3 Ak6 Akap200 akirin Akr1B Akt Aladin AlaRS-m Alas alc Ald1 Aldh-III Aldh7A1 Alg1 Alg11 Alg13 Alg14 Alg3
Alg7 Alg9 Alh alien ALiX Alk Alms1a Alp1 Alp12 alph alpha-Cat alpha-Catr alpha-Est1 alpha-Est10 alpha-Est2 alpha-Est3 alpha-Est9 alpha-Man-Ia alpha-Man-Ib alpha-Man-IIa alpha-Man-IIb alpha4GT1 alphaCOP alphaSnap alphaTub84B
Alr Als2 alt Ama amn AMPdeam Amph AMPKalpha amx ana1 ana2 anchor angel anne anox Anp AnxB11 AnxB9 aop aos AOX3 ap AP-1-2beta AP-1mu AP-1sigma
AP-2mu AP-2sigma Apc APC10 Apc2 aph-1 aPKC Apl Aplip1 apolpp app APP-BP1 Appl Aprt apt Apt1 Aptx AQP aralar1 Arc1 Arc42 Archease Arf1 Arf4 ArfGAP1
ArfGAP3 Arfip Arfrp1 Argk1 Arglu1 Argp ArgRS ArgRS-m Arl1 Arl2 Arl5 Arl6IP1 Arl8 arm armi Arms Arp10 Arp5 Arp53D Arpc1 Arpc4 Arpc5 arr Ars2 Art1
Art4 Art7 Art8 Arv1 arx Asap Asator Asciz asf1 ash1 ash2 Ask1 AsnRS AsnRS-m asp Asph ASPP AspRS AspRS-m asrij asRNA:bsAS asRNA:CR42547 asRNA:CR42871 asRNA:CR43243 asRNA:CR43425
asRNA:CR43463 asRNA:CR43467 asRNA:CR43470 asRNA:CR43481 asRNA:CR43629 asRNA:CR43730 asRNA:CR43786 asRNA:CR43809 asRNA:CR43824 asRNA:CR43864 asRNA:CR43889 asRNA:CR43916 asRNA:CR43957 asRNA:CR43964 asRNA:CR44019 asRNA:CR44021 asRNA:CR44029 asRNA:CR44030 asRNA:CR44031 asRNA:CR44053 asRNA:CR44067 asRNA:CR44095 asRNA:CR44107 asRNA:CR44114 asRNA:CR44168
asRNA:CR44291 asRNA:CR44321 asRNA:CR44368 asRNA:CR44375 asRNA:CR44381 asRNA:CR44382 asRNA:CR44429 asRNA:CR44512 asRNA:CR44592 asRNA:CR44599 asRNA:CR44653 asRNA:CR44690 asRNA:CR44793 asRNA:CR44807 asRNA:CR44841 asRNA:CR44843 asRNA:CR44850 asRNA:CR44962 asRNA:CR44969 asRNA:CR44972 asRNA:CR44982 asRNA:CR44989 asRNA:CR45009 asRNA:CR45108 asRNA:CR45126
asRNA:CR45132 asRNA:CR45139 asRNA:CR45142 asRNA:CR45270 asRNA:CR45281 asRNA:CR45466 asRNA:CR45479 asRNA:CR45481 asRNA:CR45518 asRNA:CR45612 asRNA:CR45714 asRNA:CR45806 asRNA:CR45828 asRNA:CR45865 asRNA:CR45868 asRNA:CR45873 asRNA:CR45874 asRNA:CR45891 asRNA:CR45912 asRNA:CR45928 asRNA:CR45929 asRNA:CR46005 asRNA:CR46029 asRNA:CR46070 asRNA:CR46082
asRNA:CR46093 asRNA:CR46107 asRNA:CR46262 ast AstA-R1 asun Atac1 Atac2 Atac3 Atat ATbp Ate1 Atet Atg1 Atg12 Atg13 Atg14 Atg18b Atg3 Atg4b Atg5 Atg6 Atg9 atl atms
atos Atox1 ATP6AP2 ATP7 ATP8A ATP8B Atpalpha ATPsynB ATPsynbeta ATPsynC ATPsynCF6 ATPsynD ATPsynE ATPsynF ATPsyngamma ATPsynO AttD Atu Atx2 Atxn7 aub aurA aurB aus aux
ave Aven awd Axn axo Axs az2 B4 B52 bab2 babo babos Bacc baf Baldspot ball bam Bap111 Bap170 Bap55 Bap60 barc bark barr baz
bbc bbg BBS1 bbx bc10 BCAS2 Bcat bcd bchs BckdhA BCL7-like bcn92 Bdbt bdg Bdp1 bdwf BEAF-32 beag beat-Ia beat-IIIc beg bel ben Best1 Bet3
Bet5 beta'COP beta-Man beta-PheRS beta3GalTII beta4GalNAcTA beta4GalNAcTB betaCOP betaggt-I betaGlu betaTub56D Bgb bgcn BHD Bhmt bi BI-1 bic BicD Bicra BigH1 Bin1 bin3 bip1 bisc
Blm Blos1 Blos2 Blos3 Blos4 blot blow blp blw Bmcp bmm BNIP3 bnk bnl boca bocks BOD1 Boh2 boi bol bon bonsai Boot BORCS6 BORCS7
borr botv BoYb br Br140 brat Brca2 Brd7-9 Brd8 Bre1 Brf brk brm Brms1 Bro Brr2 bru2 bru3 Bruce brun brv3 BRWD3 brwl bs bsf
bsk btd BthD Btk btn Btnd btsz btz Bub1 BubR1 Buffy bug Bug22 BuGZ bun bur bves bwa Bx Bx42 by bys c(2)M c(3)G c11.1
c12.1 c12.2 C15 C1GalTA C3G ca cactin cad Cad87A Cadps Caf1-105 Caf1-180 Caf1-55 CAH8 CAHbeta cal1 CalpA CalpB CalpC Calr Cals caly CaMKII Camp cana
CanB CanB2 CAP Cap-G Caper caps capu car Cat cathD Catsup caup cav caz cbc Cbl Cbp20 Cbs CCDC53 Ccdc58 Ccdc85 CCHa1-R Cchl Ccm3 CCT1
CCT2 CCT3 CCT4 CCT6 CCT7 CCT8 Ccz1 CD98hc CDase Cdc14 Cdc16 Cdc27 Cdc2rk Cdc37 Cdc45 Cdc5 Cdc6 Cdc7 Cdep cdi cDIP Cdk12 Cdk2 CDK2AP1 Cdk4
Cdk5 Cdk7 Cdk8 Cdk9 cdm Ced-12 ced-6 Cen CenB1A CenG1A Cenp-C Cep135 Cep164 Cep97 Cerk cert cerv Cf2 Cfp1 CG10026 CG10038 CG10053 CG10055 CG10077 CG10098
CG10137 CG10139 CG10151 CG10165 CG10171 CG10177 CG10194 CG10195 CG10209 CG10214 CG1024 CG10254 CG10265 CG10283 CG10286 CG10321 CG10324 CG10332 CG10333 CG10336 CG10338 CG10340 CG10341 CG10343 CG10347
CG10348 CG10353 CG10366 CG10375 CG10376 CG10383 CG10395 CG10413 CG10417 CG10418 CG10428 CG10431 CG10433 CG10435 CG10444 CG10445 CG10462 CG10467 CG10470 CG10479 CG10492 CG10512 CG10516 CG10527 CG10543
CG10561 CG10565 CG10576 CG10581 CG10584 CG10600 CG10602 CG10616 CG10628 CG10631 CG10638 CG10646 CG10669 CG10674 CG10681 CG10731 CG10734 CG10738 CG1074 CG10747 CG10802 CG10803 CG10804 CG10809 CG10859
CG10863 CG10864 CG10866 CG10874 CG10903 CG10904 CG10907 CG1092 CG10927 CG10931 CG10947 CG10948 CG10949 CG10959 CG10962 CG10973 CG10979 CG10984 CG11007 CG11018 CG1103 CG11030 CG11034 CG11035 CG11050
CG11052 CG11076 CG11089 CG11109 CG11110 CG11122 CG11123 CG11125 CG11127 CG11134 CG11141 CG11149 CG11151 CG1116 CG11168 CG11170 CG11178 CG11180 CG11200 CG11247 CG11248 CG11263 CG11267 CG11307 CG11309
CG11342 CG11360 CG11362 CG11396 CG11398 CG11403 CG11409 CG11413 CG11414 CG11417 CG1142 CG11436 CG11444 CG11454 CG11456 CG1146 CG11474 CG11504 CG11523 CG11555 CG11560 CG11563 CG11583 CG11586 CG11590
CG11593 CG11596 CG11597 CG11601 CG11617 CG11638 CG11655 CG11658 CG11674 CG11679 CG11686 CG11695 CG11699 CG11714 CG1172 CG11722 CG11723 CG11737 CG11756 CG11777 CG11779 CG11788 CG11790 CG11791 CG11808
CG11811 CG11815 CG11825 CG11837 CG11839 CG11857 CG11858 CG11882 CG11885 CG11902 CG11906 CG11920 CG11961 CG11964 CG11970 CG11975 CG11980 CG11983 CG12010 CG12016 CG12024 CG12025 CG12054 CG12065 CG12075
CG12081 CG12084 CG12091 CG12096 CG12104 CG12107 CG12112 CG12118 CG12121 CG12123 CG12129 CG12133 CG12134 CG12155 CG12159 CG12182 CG12194 CG12213 CG12219 CG12224 CG12236 CG12237 CG1227 CG12290 CG12299
CG12301 CG12320 CG12321 CG12325 CG1233 CG12341 CG12343 CG1236 CG12375 CG12379 CG1239 CG12391 CG12395 CG12402 CG12520 CG12535 CG12541 CG12547 CG12567 CG12576 CG12589 CG12608 CG12617 CG12643 CG1265
CG12659 CG12698 CG12702 CG1271 CG12713 CG12725 CG12728 CG12744 CG1275 CG12766 CG12773 CG12795 CG12818 CG12848 CG12849 CG12851 CG12863 CG12868 CG12877 CG12896 CG12909 CG12920 CG12929 CG12945 CG12974
CG12992 CG13001 CG13004 CG13005 CG13016 CG13018 CG13032 CG1307 CG13073 CG13084 CG13086 CG13088 CG13096 CG13097 CG13123 CG13124 CG13126 CG13137 CG13148 CG1316 CG1317 CG13175 CG13177 CG13185 CG13192
CG13197 CG13204 CG13218 CG13220 CG13227 CG13248 CG13252 CG13295 CG13321 CG13326 CG13334 CG13339 CG13344 CG13364 CG13365 CG13369 CG13373 CG13380 CG13390 CG13392 CG13430 CG1344 CG13465 CG13484 CG13501
CG13506 CG13531 CG1354 CG13551 CG13559 CG13560 CG13585 CG13599 CG1360 CG13601 CG13603 CG13609 CG13623 CG13630 CG13631 CG13654 CG13667 CG13671 CG13689 CG13690 CG13692 CG13707 CG1371 CG13742 CG13743
CG13748 CG13751 CG13766 CG13771 CG13775 CG13784 CG13806 CG13807 CG13850 CG13876 CG13887 CG13893 CG13896 CG13901 CG13907 CG13912 CG13917 CG13919 CG13921 CG13926 CG13949 CG13954 CG13955 CG13970 CG13994
CG14036 CG14043 CG14050 CG14053 CG1407 CG14074 CG14085 CG14100 CG14102 CG14104 CG14130 CG14135 CG1416 CG14174 CG14182 CG14186 CG14194 CG14207 CG14210 CG14220 CG14223 CG14230 CG14232 CG14244 CG14252
CG14253 CG14270 CG14275 CG14286 CG14292 CG14309 CG14312 CG14314 CG14322 CG14339 CG14352 CG1440 CG14408 CG14411 CG14414 CG14427 CG14434 CG14435 CG14448 CG14478 CG14480 CG14502 CG14543 CG14545 CG14561
CG14562 CG14610 CG14613 CG14618 CG14621 CG14629 CG14630 CG14641 CG14645 CG14646 CG14650 CG14657 CG14667 CG1468 CG14683 CG14693 CG14696 CG14710 CG14711 CG14712 CG14715 CG14721 CG14722 CG14762 CG14764
CG14767 CG14795 CG14803 CG14805 CG14817 CG14818 CG14829 CG14855 CG14860 CG14879 CG14881 CG14882 CG14883 CG14893 CG14903 CG14907 CG1492 CG14949 CG14965 CG14969 CG14971 CG14982 CG14985 CG14990 CG15012
CG15014 CG15019 CG15022 CG15025 CG15027 CG15071 CG15073 CG15082 CG15083 CG15084 CG15093 CG15097 CG15098 CG15107 CG15111 CG15117 CG15118 CG15120 CG1513 CG15141 CG15160 CG15199 CG15202 CG15208 CG15211
CG15212 CG15213 CG1523 CG15236 CG15237 CG1529 CG15308 CG15317 CG1532 CG15356 CG15362 CG15375 CG15386 CG15390 CG1542 CG15432 CG15435 CG1544 CG15443 CG15445 CG15456 CG15465 CG15482 CG15484 CG15517
CG15525 CG15528 CG15533 CG15535 CG15536 CG15561 CG15601 CG15643 CG15650 CG15706 CG1571 CG15715 CG15717 CG15747 CG15771 CG15784 CG15814 CG1582 CG15820 CG15861 CG15877 CG15879 CG15891 CG15892 CG15908
CG15916 CG15922 CG15923 CG15930 CG1598 CG1603 CG1607 CG1622 CG1628 CG1632 CG1636 CG1637 CG1640 CG1647 CG1648 CG1663 CG16700 CG1671 CG16711 CG16717 CG16721 CG16734 CG1677 CG16779 CG16787
CG16790 CG16812 CG16863 CG16865 CG16868 CG16888 CG16890 CG16896 CG16903 CG16935 CG16952 CG16953 CG16974 CG16986 CG16989 CG17002 CG17019 CG1703 CG17059 CG17078 CG17109 CG17110 CG17127 CG17141 CG17162
CG17163 CG17168 CG17186 CG17187 CG17202 CG17207 CG17219 CG17224 CG17230 CG17233 CG17249 CG17260 CG17261 CG17264 CG17266 CG17271 CG17292 CG17294 CG17325 CG17328 CG1738 CG17385 CG17486 CG17490 CG1750
CG17508 CG17528 CG17544 CG17562 CG17570 CG17574 CG17597 CG17598 CG17600 CG17612 CG17625 CG17636 CG1764 CG17648 CG17660 CG17681 CG17683 CG17712 CG17721 CG17724 CG17734 CG17746 CG17754 CG17768 CG17778
CG17806 CG17807 CG17816 CG17834 CG17841 CG1785 CG17855 CG17883 CG17896 CG1792 CG17928 CG17977 CG17982 CG17985 CG18004 CG18011 CG18048 CG18081 CG18094 CG1812 CG18128 CG18132 CG18135 CG18170 CG18178
CG18213 CG18259 CG18262 CG18273 CG18278 CG18343 CG1835 CG1840 CG18428 CG1847 CG18476 CG18508 CG18528 CG18549 CG18596 CG18659 CG18661 CG18731 CG18764 CG18766 CG18809 CG18870 CG1896 CG1910 CG1927
CG1943 CG1946 CG1951 CG1998 CG2003 CG2004 CG2006 CG2017 CG2059 CG2061 CG2063 CG2065 CG2076 CG2082 CG2100 CG2116 CG2145 CG2147 CG2162 CG2200 CG2201 CG2211 CG2217 CG2218 CG2224
CG2225 CG2246 CG2247 CG2258 CG2260 CG2310 CG2321 CG2444 CG2493 CG2519 CG2540 CG2611 CG2614 CG2617 CG2641 CG2656 CG2685 CG2694 CG2701 CG2712 CG2747 CG2765 CG2790 CG2811 CG2818
CG2841 CG2852 CG2875 CG2887 CG2906 CG2921 CG2924 CG2926 CG2931 CG2938 CG2972 CG2991 CG30001 CG30010 CG30015 CG30020 CG30022 CG30059 CG3008 CG3009 CG30091 CG30094 CG30096 CG30099 CG30100
CG30108 CG30109 CG30110 CG30120 CG30122 CG30156 CG30159 CG30161 CG30183 CG3021 CG30280 CG30281 CG30289 CG30291 CG30324 CG30334 CG30344 CG30349 CG3036 CG30379 CG3038 CG30380 CG30383 CG30389 CG30392
CG30394 CG3040 CG30414 CG30423 CG30427 CG3045 CG30466 CG30467 CG30484 CG30491 CG30496 CG3065 CG3071 CG3085 CG31021 CG31038 CG3104 CG31041 CG31064 CG31075 CG31087 CG31098 CG31100 CG31122 CG31125
CG31126 CG31140 CG31141 CG31174 CG31195 CG31211 CG31223 CG31224 CG31229 CG31230 CG31249 CG31251 CG31272 CG31278 CG31279 CG31287 CG31301 CG31313 CG31337 CG31342 CG31344 CG31360 CG31381 CG31388 CG31431
CG31441 CG31454 CG31457 CG31460 CG31493 CG31510 CG31516 CG31522 CG31523 CG31550 CG3156 CG31626 CG3163 CG31633 CG31635 CG31636 CG31637 CG31638 CG3165 CG31650 CG31678 CG3168 CG31688 CG31689 CG31710
CG31715 CG31717 CG31729 CG31743 CG31751 CG31759 CG31776 CG31789 CG31793 CG31798 CG31800 CG31808 CG31855 CG31886 CG31898 CG31908 CG31915 CG31922 CG31955 CG31957 CG31974 CG3198 CG32017 CG32022 CG32066
CG32075 CG32079 CG32091 CG32095 CG32104 CG32107 CG32109 CG32112 CG32115 CG32147 CG32161 CG32182 CG32195 CG32202 CG32221 CG3223 CG3225 CG3226 CG32263 CG32264 CG32280 CG32301 CG32313 CG32344 CG32365
CG32369 CG32407 CG32409 CG32425 CG32428 CG32436 CG32452 CG32473 CG32483 CG32485 CG32486 CG32512 CG32533 CG32536 CG32537 CG32547 CG32554 CG32573 CG32576 CG32579 CG32590 CG32591 CG32599 CG32638 CG32647
CG32679 CG32700 CG32708 CG32720 CG32756 CG32767 CG32772 CG32795 CG32808 CG3281 CG32813 CG32814 CG32832 CG32856 CG3294 CG32982 CG33017 CG33062 CG3308 CG33080 CG33095 CG33096 CG33107 CG33111 CG33116
CG33140 CG33144 CG33155 CG33158 CG33169 CG33170 CG33172 CG33177 CG33181 CG33203 CG33217 CG33228 CG33230 CG33272 CG33298 CG33303 CG33331 CG33332 CG33346 CG3335 CG3337 CG33459 CG33465 CG33474 CG33493
CG33494 CG33506 CG33523 CG3356 CG3358 CG33632 CG33635 CG33672 CG33679 CG3368 CG33695 CG3376 CG33774 CG33791 CG33792 CG3386 CG33932 CG33941 CG33947 CG33958 CG33964 CG33981 CG33995 CG34002 CG34005
CG34012 CG34015 CG34021 CG34033 CG34039 CG34054 CG34056 CG3407 CG3408 CG34117 CG34125 CG34126 CG34132 CG34133 CG34136 CG34149 CG34150 CG34159 CG34163 CG34164 CG34174 CG34183 CG34195 CG34199 CG3420
CG34200 CG34203 CG34213 CG34228 CG34229 CG34231 CG34253 CG34263 CG34266 CG34288 CG34290 CG34293 CG34299 CG3430 CG34300 CG34308 CG34310 CG34313 CG34315 CG34330 CG34345 CG34348 CG34355 CG3436 CG3437
CG34376 CG34396 CG34404 CG34408 CG34417 CG34447 CG34459 CG3448 CG3500 CG3511 CG3520 CG3527 CG3529 CG3534 CG3548 CG3552 CG3556 CG3558 CG3566 CG3587 CG3589 CG3594 CG3597 CG3603 CG3609
CG3618 CG3625 CG3626 CG3631 CG3632 CG3634 CG3638 CG3651 CG3652 CG3662 CG3663 CG3698 CG3702 CG3704 CG3719 CG3732 CG3735 CG3760 CG3764 CG3770 CG3776 CG3777 CG3793 CG3803 CG3808
CG3815 CG3817 CG3842 CG3847 CG3857 CG3860 CG3862 CG3894 CG3902 CG3909 CG3918 CG4004 CG40045 CG40191 CG4022 CG4036 CG4041 CG4042 CG4069 CG4074 CG41099 CG41128 CG4119 CG4174 CG4186
CG4199 CG42232 CG42238 CG42239 CG42245 CG42258 CG42260 CG42271 CG4230 CG42304 CG42305 CG42306 CG42307 CG42324 CG42327 CG42336 CG42340 CG42342 CG42360 CG42361 CG42365 CG42371 CG42372 CG42374 CG42376
CG42379 CG4238 CG42380 CG42381 CG42382 CG4239 CG42395 CG42445 CG42488 CG42495 CG42496 CG42497 CG42507 CG42512 CG42516 CG42518 CG42526 CG42542 CG42553 CG42554 CG42561 CG42564 CG42568 CG42588 CG42613
CG42637 CG42663 CG42671 CG42676 CG4269 CG42694 CG42697 CG42699 CG42709 CG42724 CG42726 CG42727 CG42740 CG42741 CG42747 CG42788 CG42806 CG4281 CG42813 CG4282 CG42821 CG42832 CG42837 CG4287 CG4291
CG4293 CG4294 CG4297 CG4301 CG43051 CG43062 CG43072 CG43074 CG43102 CG43103 CG43107 CG43110 CG43124 CG43131 CG43163 CG4318 CG43190 CG43191 CG43192 CG43210 CG43293 CG4332 CG43322 CG43341 CG43342
CG43345 CG43346 CG43367 CG4338 CG4360 CG4364 CG43658 CG43736 CG43737 CG43739 CG43783 CG43795 CG43844 CG43867 CG43886 CG4390 CG44000 CG44001 CG44014 CG44088 CG4424 CG44242 CG44249 CG44286 CG44303
CG4440 CG4452 CG4476 CG44774 CG4496 CG4497 CG4502 CG45049 CG45069 CG45085 CG45092 CG45099 CG45100 CG45101 CG4511 CG45218 CG45263 CG4537 CG4554 CG45544 CG4558 CG4565 CG4570 CG4592 CG4596
CG4598 CG4610 CG4611 CG4612 CG4615 CG4619 CG4622 CG4627 CG46280 CG46281 CG4630 CG46303 CG46306 CG46307 CG46311 CG46312 CG46315 CG46321 CG4645 CG4646 CG4678 CG4679 CG4707 CG4709 CG4733
CG4741 CG4743 CG4751 CG4766 CG4789 CG4793 CG4806 CG4820 CG4822 CG4853 CG4854 CG4860 CG4866 CG4872 CG4880 CG4882 CG4884 CG4896 CG4911 CG4914 CG4927 CG4935 CG4942 CG4949 CG4951
CG4968 CG4972 CG4975 CG4984 CG4991 CG5003 CG5004 CG5021 CG5026 CG5033 CG5056 CG5068 CG5080 CG5087 CG5098 CG5103 CG5104 CG5114 CG5116 CG5131 CG5149 CG5174 CG5180 CG5181 CG5188
CG5191 CG5196 CG5199 CG5214 CG5235 CG5245 CG5250 CG5262 CG5273 CG5274 CG5290 CG5292 CG5323 CG5327 CG5335 CG5339 CG5355 CG5359 CG5377 CG5382 CG5390 CG5399 CG5412 CG5439 CG5446
CG5447 CG5455 CG5466 CG5478 CG5498 CG5500 CG5504 CG5510 CG5515 CG5516 CG5521 CG5532 CG5541 CG5543 CG5550 CG5555 CG5567 CG5569 CG5592 CG5608 CG5611 CG5641 CG5645 CG5653 CG5664
CG5674 CG5676 CG5687 CG5704 CG5708 CG5715 CG5721 CG5726 CG5742 CG5746 CG5757 CG5767 CG5776 CG5787 CG5793 CG5800 CG5805 CG5808 CG5815 CG5823 CG5835 CG5861 CG5877 CG5880 CG5885
CG5886 CG5888 CG5902 CG5909 CG5913 CG5916 CG5934 CG5946 CG5953 CG5973 CG5986 CG5989 CG6005 CG6006 CG6015 CG6023 CG6028 CG6040 CG6051 CG6066 CG6073 CG6083 CG6094 CG6106 CG6118
CG6126 CG6153 CG6163 CG6168 CG6171 CG6178 CG6180 CG6195 CG6204 CG6230 CG6231 CG6236 CG6254 CG6276 CG6277 CG6282 CG6287 CG6293 CG6294 CG6299 CG6310 CG6321 CG6324 CG6325 CG6329
CG6333 CG6340 CG6345 CG6409 CG6418 CG6420 CG6424 CG6425 CG6426 CG6428 CG6443 CG6454 CG6465 CG6470 CG6479 CG6511 CG6550 CG6567 CG6574 CG6583 CG6602 CG6607 CG6610 CG6621 CG6650
CG6656 CG6659 CG6664 CG6665 CG6678 CG6683 CG6685 CG6686 CG6689 CG6693 CG6695 CG6700 CG6701 CG6707 CG6712 CG6724 CG6726 CG6729 CG6738 CG6761 CG6766 CG6770 CG6785 CG6788 CG6791
CG6813 CG6833 CG6834 CG6843 CG6845 CG6847 CG6878 CG6885 CG6891 CG6908 CG6923 CG6928 CG6937 CG6961 CG6966 CG6983 CG6984 CG7006 CG7011 CG7029 CG7044 CG7049 CG7058 CG7059 CG7065
CG7071 CG7099 CG7101 CG7110 CG7130 CG7133 CG7137 CG7139 CG7148 CG7156 CG7166 CG7168 CG7183 CG7208 CG7220 CG7222 CG7227 CG7231 CG7246 CG7255 CG7272 CG7275 CG7289 CG7322 CG7326
CG7328 CG7341 CG7352 CG7369 CG7376 CG7379 CG7382 CG7386 CG7394 CG7420 CG7430 CG7453 CG7457 CG7458 CG7460 CG7483 CG7484 CG7488 CG7492 CG7506 CG7523 CG7530 CG7536 CG7544 CG7546
CG7550 CG7556 CG7564 CG7565 CG7600 CG7601 CG7611 CG7632 CG7639 CG7646 CG7650 CG7655 CG7656 CG7668 CG7685 CG7692 CG7706 CG7707 CG7720 CG7728 CG7730 CG7737 CG7739 CG7741 CG7744
CG7745 CG7747 CG7772 CG7785 CG7789 CG7791 CG7800 CG7806 CG7810 CG7824 CG7840 CG7849 CG7857 CG7872 CG7878 CG7879 CG7881 CG7884 CG7889 CG7900 CG7903 CG7914 CG7920 CG7943 CG7945
CG7950 CG7963 CG7966 CG7970 CG7974 CG7988 CG7991 CG7997 CG8001 CG8003 CG8004 CG8010 CG8026 CG8031 CG8032 CG8034 CG8036 CG8042 CG8051 CG8064 CG8066 CG8089 CG8093 CG8097 CG8112
CG8132 CG8142 CG8149 CG8152 CG8155 CG8159 CG8173 CG8176 CG8187 CG8191 CG8202 CG8204 CG8206 CG8230 CG8237 CG8243 CG8249 CG8272 CG8281 CG8289 CG8292 CG8298 CG8312 CG8314 CG8319
CG8321 CG8326 CG8353 CG8360 CG8366 CG8372 CG8379 CG8388 CG8389 CG8399 CG8414 CG8420 CG8435 CG8441 CG8460 CG8461 CG8468 CG8475 CG8501 CG8507 CG8516 CG8520 CG8531 CG8545 CG8569
CG8578 CG8611 CG8613 CG8617 CG8620 CG8635 CG8642 CG8668 CG8671 CG8673 CG8675 CG8677 CG8726 CG8728 CG8765 CG8778 CG8785 CG8788 CG8814 CG8818 CG8833 CG8834 CG8837 CG8839 CG8841
CG8858 CG8861 CG8870 CG8891 CG8892 CG8907 CG8908 CG8915 CG8924 CG8925 CG8929 CG8939 CG8944 CG8950 CG8993 CG9003 CG9008 CG9018 CG9030 CG9044 CG9062 CG9067 CG9084 CG9098 CG9107
CG9114 CG9132 CG9135 CG9147 CG9150 CG9154 CG9166 CG9171 CG9175 CG9205 CG9213 CG9215 CG9222 CG9240 CG9281 CG9286 CG9300 CG9302 CG9304 CG9328 CG9331 CG9344 CG9346 CG9360 CG9380
CG9386 CG9393 CG9410 CG9416 CG9426 CG9427 CG9436 CG9471 CG9485 CG9515 CG9536 CG9547 CG9555 CG9577 CG9578 CG9581 CG9586 CG9588 CG9590 CG9609 CG9626 CG9630 CG9641 CG9643 CG9646
CG9662 CG9667 CG9674 CG9682 CG9705 CG9727 CG9752 CG9775 CG9776 CG9784 CG9795 CG9799 CG9801 CG9837 CG9839 CG9849 CG9853 CG9855 CG9875 CG9886 CG9890 CG9902 CG9915 CG9917 CG9920
CG9921 CG9922 CG9932 CG9933 CG9945 CG9948 CG9951 CG9953 CG9961 CG9986 CG9992 chas chb Chc Chchd2 Chchd3 Chd3 Chd64 CheA56a CheB42c CheB93a CheB93b chic chico chinmo
chk ChLD3 chm Chmp1 CHMP2B chn CHOp24 Chrac-14 Chrac-16 chrb Chro Chsy Cht11 Cht2 ci CIA30 Ciao1 CIAPIN1 cib cic cid cin cindr Cip4 Cipc
Cirl Cisd2 Ciz1 ck Cka CkIalpha CkIIalpha CkIIalpha-i1 CkIIbeta ckn Cks30A cl Clamp Claspin Clbn Clc ClC-c Clic CLIP-190 Clp ClpP ClpX CLS clt clu
cm cmb cmet Cmtr1 cn cN-IIIB Cnb CNBP cnc Cnep1r2 cni cnn cno Cnot4 CNPYb Cnx14D Cnx99A Coa7 Coa8 Cog1 Cog2 Cog3 Cog6 Col4a1 cold
colt comm2 cona Cont conv Coq2 Coq6 Coq7 Coq9 cora CoRest Corin corn corolla cort Cortactin corto cos Cox11 Cox17 COX4 COX5A COX5B COX6B COX7A
COX7AL2 COX7C COX8 Cp110 Cp190 Cp36 cpa Cpes cpo Cpr Cpr11B Cpr60D Cpsf100 Cpsf6 Cpsf73 CPT2 CR14117 CR31032 CR33221 CR33222 CR33319 CR43142 CR43158 CR43170 CR43240
CR43670 CR43671 CR43727 CR44003 CR44383 CR45315 CR45716 CRAT crb CrebA CrebB Creld crim Crk crm CRMP crn croc crok crol CROT crp crq Crtc Cse1
Csk Csl4 CSN1b CSN3 CSN4 CSN5 CSN6 CSN7 CSN8 Csp CstF50 CstF64 csw ct CTCF Cth CtIP Ctl2 Ctns ctp ctrip CtsF CtsL4 Ctu2 Cubn2
cue cuff Cul4 Cul5 Cul6 cup cutlet cv-2 cv-d Cwc25 CycA CycB CycB3 CycC CycD CycE CycG CycH CycT CycY Cyfip CYLD Cyp1 cyp33 Cyp40
Cyp4d14 Cyp4d2 Cyp4e2 Cyp6a15Psi Cyp6a16 Cyp6a17 Cyp6a2 Cyp6a22 Cyp6a23 Cyp6a8 Cyp6u1 Cyp6v1 Cyp9c1 cype Cypl cyr Cys CysRS CysRS-m cyst Cyt-b5 Cyt-b5-r Cyt-c-p Cyt-c1 D
D12 D19A D19B D2hgdh da DAAM Daao1 Dab dac dachs Dad daed dah dally dap Dap160 Dark daw Daxx Dbct Dbp45A Dbp73D dbr DCAF12 Dci
dco Dcp-1 DCP1 Dcps Dcr-2 DCTN1-p150 DCTN2-p50 DCTN3-p24 DCTN4-p62 DCTN5-p25 DCTN6-p27 Ddrgk1 Ddx1 Ddx56 Deaf1 Debcl defl Dek del deltaCOP Den1 DENR Der-1 Der-2 Dera
Desat1 Det Df31 Dfd Dg Dgat2 Dgk Dgkepsilon dgo Dgp-1 dgrn dgt1 dgt2 dgt3 dgt4 dgt5 Dh44 Dh44-R2 Dhc36C Dhc64C dhd Dhdds Dhfr Dhit Dhod
Dhpr Dhps Dhrs4 Dhx15 Diap1 Diap2 dib Dic1 didum Diedel dikar Dim1 Dip-B Dip-C DIP1 DIP2 Dis3 disco disco-r disp dj-1beta Dlc90F dlg1 Dlip1 Dlip2
Dlip3 Dlish Dll dlp DMAP1 dmpd dmrt93B dmt Dmtn DnaJ-1 DnaJ-60 DnaJ-H DNAlig1 dnc dnk dnr1 dnt Doa Doc2 Doc3 dock dod Dok Dolk dom
dome dor Dora dos Dp Dp1 dpa Dpck DPCoAC Dph1 Dph2 Dph3 Dph4 Dpit47 Dpm1 Dpm2 Dpm3 dpp Dpp10 DppIII dpr14 dpr18 dpr19 dpr2 dpr6
Dpy-30L1 Dr Drak Drat dre4 Dref Drep2 Drep4 Drgx Drice drk drm Droj2 Dronc drongo drosha Drp1 drpr Drsl1 Drsl6 ds Dscam1 dsd dsh Dsor1
Dsp1 dsx Dtwd2 Duba DUBAI dup Dus1 Dus2 Dus3 Dus4 dUTPase dve dwg Dyrk2 Dyrk3 Dyro Dys Dysb E(bx) e(r) E(spl)m2-BFM E(spl)m8-HLH E(var)3-9 e(y)2 e(y)2b
E(z) E2f1 E2f2 E5 ea Eaf Eaf6 eag ear eas east Eato Eb1 ebd1 ebd2 ebo ec ecd eco EcR Edc3 Edem2 EDTP eEF1alpha1 eEF1beta
eEF1gamma eEF2 eEF5 eEFSec Efa6 eff Efr Egfr egg egh egl Eglp1 Eglp4 Egm egr Eh Ehbp1 eIF1 eIF2A eIF2alpha eIF2Balpha eIF2Bbeta eIF2Bdelta eIF2Bepsilon eIF2Bgamma
eIF3a eIF3b eIF3c eIF3d1 eIF3e eIF3f1 eIF3h eIF3k eIF3l eIF4A eIF4E1 eIF4E6 eIF4EHP eIF4G2 eIF4H1 eIF5 eIF5B eIF6 Eip63E Eip63F-1 Eip74EF Eip75B Eip78C elB Elba1
Elba2 elg1 elgi elm EloA EloB EloC Elp1 Elp2 Elp3 Elp4 Elp5 Elp6 ema emb emc EMC1 EMC10 EMC2A EMC2B EMC3 EMC4 EMC5 EMC7 EMC8-9
emei emp EMRE ems en ena enc EndoA EndoB EndoGI endos Enoph ens Ent1 Ent2 Epac Epg5 Eph Ephrin Epp Eps-15 epsilonCOP Ercc1 eRF1 eRF3
ergic53 erm Ero1L ERp44 ERp60 esc escl Etfb Ets21C Ets96B Ets97D Evi5 ewg ex exd exex Exn Exo70 Exo84 exu ey eya eyg f-cup fab1
Fadd faf Fak fal FAM21 Fam92 Fancd2 FANCI Fancl Fancm fand Fas2 FASN1 fax FBgn0003888 FBgn0003926 FBgn0004364 FBgn0010812 FBgn0014002 FBgn0021818 FBgn0022772 FBgn0025683 FBgn0025687 FBgn0026370 FBgn0027885
FBgn0028974 FBgn0029899 FBgn0030170 FBgn0030294 FBgn0031821 FBgn0031842 FBgn0032361 FBgn0033356 FBgn0033465 FBgn0033981 FBgn0034496 FBgn0035707 FBgn0035987 FBgn0036125 FBgn0036660 FBgn0036998 FBgn0036999 FBgn0037010 FBgn0037636 FBgn0037726 FBgn0037744 FBgn0038035 FBgn0038341 FBgn0038421 FBgn0038639
FBgn0039177 FBgn0039450 FBgn0039959 FBgn0040237 FBgn0050497 FBgn0051713 FBgn0053199 FBgn0058178 FBgn0082953 FBgn0086047 FBgn0086080 FBgn0086081 FBgn0086082 FBgn0259700 FBgn0259704 FBgn0259705 FBgn0259979 FBgn0260441 FBgn0261014 FBgn0261353 FBgn0261381 FBgn0262511 FBgn0263039 FBgn0263740 FBgn0263755
FBgn0264740 FBgn0264741 FBgn0264751 FBgn0264816 FBgn0265182 FBgn0265185 FBgn0265186 FBgn0265189 FBgn0265190 FBgn0265193 FBgn0265434 FBgn0265988 FBgn0266421 FBgn0266452 FBgn0266526 FBgn0267727 FBgn0267912 FBgn0284250 FBgn0285962 fbl Fbw5 Fbxl4 FBXO11 Fbxo42 Fcp1
fd102C Fdh Fdx1 Fdx2 FeCH Fem-1 fend feo FER Fer1HCH Fer2LCH Fer3 Fgop2 fh Fhos Fib Fibp Fic fig FIG4 Fign Fili Fim fipi Fit2
Fitm fj Fkbp12 Fkbp14 Fkbp39 Fkbp59 fl(2)d Flacc Flad1 FLASH fliI fln Flo2 flw Fmo-2 Fmr1 fmt fng fog foi fok for form3 FoxK foxo
Fpps FRG1 frj Frl frtz fru fry fs(1)h fs(1)K10 fs(1)N fs(1)Yb Fs(2)Ket fs(2)ltoPP43 fsd Fsn ftz ftz-f1 fu Fuca FucT6 FucTB Fur1 Fur2 fus fwd
fwe fy fz fz2 fz3 fz4 fzr fzy g G9a GAA1 Gabat GABPI galectin Galk galla-1 galla-2 Galphaf Galphai Galphao Galphas Galt gammaCOP gammaSnap1 gammaTub37C
GAPsec Gapvd1 Gar1 Gart garz gas Gas41 GatA GATAd GatB gb gbb Gbeta13F Gbeta5 Gbeta76C Gbs-70E Gbs-76A GC1 GCC185 gce GckIII gcl Gclm gcm2 Gcn2
